# Ctdsp2

Organism: Mus musculus
Source: miEAA, miRTarBase mature

microRNAs (6):
- mmu-miR-124-3p
- mmu-miR-15a-5p
- mmu-miR-26a-5p
- mmu-miR-34b-5p
- mmu-miR-758-3p
- mmu-miR-9-5p
